Organism: Homo sapiens
Source: Harmonizome dataset HMDB Metabolites of Enzymes
Set type: metabolite
Association: protein-metabolite associations by manual literature curation
Measurement: association by literature curation

Genes (34):
- CES1 (carboxylesterase 1)
- PNPLA4 (patatin like domain 4, phospholipase and triacylglycerol lipase)
- APOA1 (apolipoprotein A1)
- APOE (apolipoprotein E)
- PNLIPRP1 (pancreatic lipase related protein 1)
- APOA4 (apolipoprotein A4)
- SLC27A1 (solute carrier family 27 member 1)
- LIPE (lipase E, hormone sensitive type)
- APOA5 (apolipoprotein A5)
- MOGAT3 (monoacylglycerol O-acyltransferase 3)
- LPL (lipoprotein lipase)
- APOC3 (apolipoprotein C3)
- PNLIPRP2 (pancreatic lipase related protein 2 (gene/pseudogene))
- P4HB (prolyl 4-hydroxylase subunit beta)
- DGAT2 (diacylglycerol O-acyltransferase 2)
- LIPG (lipase G, endothelial type)
- MOGAT2 (monoacylglycerol O-acyltransferase 2)
- CPT2 (carnitine palmitoyltransferase 2)
- PNLIP (pancreatic lipase)
- LIPC (lipase C, hepatic type)
- CPT1A (carnitine palmitoyltransferase 1A)
- CPT1B (carnitine palmitoyltransferase 1B)
- PLB1 (phospholipase B1)
- CEL (carboxyl ester lipase)
- CETP (cholesteryl ester transfer protein)
- LIPA (lipase A, lysosomal acid type)
- MTTP (microsomal triglyceride transfer protein)
- PNPLA3 (patatin like domain 3, 1-acylglycerol-3-phosphate O-acyltransferase)
- CD36 (CD36 molecule (CD36 blood group))
- MOGAT1 (monoacylglycerol O-acyltransferase 1)
- APOB (apolipoprotein B)
- MGLL (monoglyceride lipase)
- LIPF (lipase F, gastric type)
- DGAT1 (diacylglycerol O-acyltransferase 1)

Gene set: TG(18:3(9Z,12Z,15Z)/18:1(11Z)/22:5(7Z,10Z,13Z,16Z,19Z))
Link: http://www.hmdb.ca/metabolites/HMDB55215
